abdominal posterior fascicle
Drosophila melanogaster, FlyBase phenotype annotations (phenotypic class, or the anatomical structure affected)

Genes whose perturbation gives this phenotype (2):
- Tl (Toll): Tl<Mhc.PR> PMID:9108372
- Ubx (Ultrabithorax): Ubx<bxd-100>; Ubx<bxd-125>
